# serotonin receptor signaling pathway

Organism: Bos taurus
Source: Gene Ontology annotations
Aspect: biological process
Evidence codes: IBA biological aspect of ancestor; IEA electronic annotation

The series of molecular signals generated as a consequence of a serotonin receptor binding to one of its physiological ligands.

Genes annotated directly (5):
- HTR1A (5-hydroxytryptamine receptor 1A): involved in, IEA
- HTR2A (5-hydroxytryptamine receptor 2A): involved in, IBA
- HTR2B (5-hydroxytryptamine receptor 2B): involved in, IBA
- HTR3A (5-hydroxytryptamine receptor 3A): involved in, IEA
- HTR3B (5-hydroxytryptamine receptor 3B): involved in, IEA

Further genes annotated to more specific terms (4):
LOC616094, HTR4, HTR3C, HTR6

Identifier: GO:0007210
Synonyms: serotonin receptor signalling pathway
Parent terms: is a signal transduction; part of cellular response to dopamine
Child terms with annotated genes: adenylate cyclase-activating serotonin receptor signaling pathway (2); serotonin-gated cation-selective signaling pathway (4)
